Presenilin 2 (PSEN2)
Therapeutic Target Database, clinical trial target

Gene: PSEN2
Synonyms: STM2; STM-2; Presenilin-2; PSNL2; PS-2; E5-1; AD5; AD4; AD3LP
Class: Peptidase
EC number: EC 3.4.23.-
Function: Requires the other members of the gamma-secretase complex to have a protease activity. May play a role in intracellular signaling and gene expression or in linking chromatin to the nuclear membrane. May function in the cytoplasmic partitioning of proteins. The holoprotein functions as a calcium-leak channel that allows the passive movement of calcium from endoplasmic reticulum to cytosol and is involved in calcium homeostasis. Is a regulator of mitochondrion-endoplasmic reticulum membrane tethering and modulates calcium ions shuttling between ER and mitochondria. Probable catalytic subunit of the gamma-secretase complex, an endoprotease complex that catalyzes the intramembrane cleavage of integral membrane proteins such as Notch receptors and APP (amyloid-beta precursor protein).

Drugs by highest clinical status
Preregistration: (S)-FLURBIPROFEN (inhibitor)
Phase 2: R-flurbiprofen (inhibitor)
Investigative: 1-Chloro-4-(1-phenyl-cyclohexanesulfonyl)-benzene (inhibitor); (5R,6S)-5,6-bis(benzyloxy)cyclohex-2-enone (inhibitor); (5R,6S)-6-(benzyloxy)-5-methoxycyclohex-2-enone (inhibitor); Drug 311951 (inhibitor); Drug 311383 (inhibitor); 1-benzoyl-2-benzyl-1,2-dihydropyridin-3(6H)-one (inhibitor); (2S,3R)-2-(benzyloxy)-3-methoxycyclohexanone (inhibitor); Drug 311952 (inhibitor); Drug 311440 (inhibitor)
